Organism: Gallus gallus
Source: miEAA, miRBase Seed family mature

microRNAs (1):
- gga-miR-7445-3p

microRNA set: GAUGAGU
